# beta-1,3-galactosyl-O-glycosyl-glycoprotein beta-1,3-N-acetylglucosaminyltransferase activity (GO:0047223)

Organism: Homo sapiens
Source: miEAA, GO Annotations indirect mature

microRNAs (38):
hsa-miR-6751-5p, hsa-miR-6835-5p, hsa-miR-6500-3p, hsa-miR-92a-3p, hsa-miR-7106-3p, hsa-miR-450a-2-3p, hsa-miR-527, hsa-miR-1275, hsa-miR-4489, hsa-miR-4469, hsa-miR-3614-5p, hsa-miR-330-5p, hsa-miR-6803-5p, hsa-miR-6752-5p, hsa-miR-3909, hsa-miR-222-3p, hsa-miR-4667-3p, hsa-miR-5193, hsa-miR-4260, hsa-miR-744-5p, hsa-miR-6852-5p, hsa-miR-7109-5p, hsa-miR-6852-3p, hsa-miR-3121-5p, hsa-miR-93-3p,
hsa-miR-185-3p, hsa-miR-1470, hsa-miR-6842-5p, hsa-miR-7110-5p, hsa-miR-676-3p, hsa-miR-660-3p, hsa-miR-2355-3p, hsa-miR-518a-5p, hsa-miR-4283, hsa-miR-103a-3p, hsa-miR-5572, hsa-miR-4665-5p, hsa-miR-548aw
